Organism: Bos taurus
Source: Gene Ontology annotations
Aspect: molecular function
Evidence codes: ISA sequence alignment; ISS sequence or structural similarity

Genes annotated directly (1):
- FKBP1B (FKBP prolyl isomerase 1B): enables, ISA PMID:12508222

Shown not to apply (1):
- KCNH1 (potassium voltage-gated channel subfamily H member 1): enables, ISS

Further genes annotated to more specific terms (24):
A0AAF6ZA83, CNBD2, CNGA1, CNGA2, CNGA3, CNGA4, CNGB1, CNGB3, HCN1, MAP2, PDE10A, PDE11A, PDE2A, PDE5A, PDE6G, PDE6H, POPDC1, POPDC3, PRKAR1A, PRKAR2A, PRKAR2B, RAPGEF2, SLC19A1, STING1

GO term: cyclic nucleotide binding
Binding to a cyclic nucleotide, a nucleotide in which the phosphate group is in diester linkage to two positions on the sugar residue.
Identifier: GO:0030551
Parent terms: is a nucleotide binding
Child terms with annotated genes: cAMP binding (12); cGMP binding (12); cyclic-di-GMP binding (1); cyclic GMP-AMP binding (2)
